Transcription factor: RFX3 (regulatory factor X3)
Species: Homo sapiens
Database: ChEA3, Enrichr query co-occurrence library
Content: the 300 genes that most often appear with the factor in gene lists submitted for enrichment analysis

Co-occurring genes (298):
NCOA3, NFIB, NFIA, EGR1, CHD6, ZBTB20, TCF7L2, FZD9, LCOR, PXDN, TRPS1, ARID5B, NBEA, HOOK1, NEDD4L, PBX1, FOXP1, BAZ2B, RORA, ZNF462, ZFHX3, MEF2C, BACH2, LRIG1, NFAT5,
LPP, KLF12, PDPK1, ANK3, CTDSP2, PSD3, PRKCSH, SOX4, SMARCA2, TEAD1, ATP8A1, CADPS2, HHAT, SERPINB8, FOS, GLIS3, SOX5, ZEB2, PGAP1, PTPRD, HDAC9, TNRC6B, METAP2, RUNX1T1, SYNE1,
AUTS2, ALCAM, CELF2, ABCA1, SATB1, SOX6, CELSR1, TNIK, CHD7, DPYSL2, ETV1, CADM1, SLC8A1, DACH1, AURKB, IGF1R, SOX11, SORBS2, NAV2, TANC2, PIK3R1, BBX, SETBP1, ATRX, TLE4,
PDE4D, PTP4A3, SMAD3, CACNA2D1, BHLHE40, PHIP, MBNL1, UTRN, KLHL24, LGALS12, ENC1, CBLB, DAAM1, NR4A2, JUN, CREB1, SSBP2, BCL11A, COLEC11, TRIO, MAP1B, DOCK4, EPHA4, FAT4, FRY,
SESN3, PLPPR3, KMT2C, TCF12, PRKCE, JARID2, FOXO3, MAST4, DDR2, ADGRL2, CHD2, ARID1B, SYNE2, MEIS2, CHD9, SLC7A11, ROBO1, CREBRF, ATXN1, IQGAP2, RICTOR, DYNC2H1, ZFP36L1, ARRDC3, ATP2B1,
CDH2, PROX1, NCALD, EPHA7, EFNA5, SEMA5A, NCOA2, TET2, PPP1R9A, DST, MLLT3, JMJD1C, AKT3, SORL1, BCL6, ANK2, RBMS3, MAML2, CITED2, TRIM2, SLC4A7, SMIM29, MAML3, MBNL2, NRXN1,
VCAN, TGFBR3, ITPR2, ITPR1, ATOSA, NR3C1, HIVEP2, AHNAK, FRMD4A, VPS13C, MSI2, TBL1XR1, LCORL, NRCAM, KAT6B, VAV3, PHF21A, NEGR1, KDM7A, NR2F2, REV3L, CPEB4, CRIM1, RFX7, PIGU,
MEIS1, LNPEP, PLXNC1, DUSP6, TSHZ2, SEMA6D, TOX, ETS1, PLCB1, KIF5C, CDK14, FRYL, PTBP2, CACNA1A, KLF6, ROBO2, ANKRD12, ZEB1, JAG1, NELL2, ZMYND8, ZNF292, NOVA1, RREB1, ZSWIM6,
ESRRG, MTSS1, NAV1, RALGPS2, ASPH, KLF4, CDH19, CNKSR3, DMXL2, ITGB8, ELMO1, KLF7, NEBL, TXNIP, ETNK1, LSAMP, IGFBP5, AKAP13, KITLG, NTRK2, PRKCA, HOOK2, TIAM1, ADGRL3, HOOK3,
FOXN3, CDKN1A, IKZF2, CDK6, SRGAP3, ANK1, EFNA2, BMPR2, CERS6, PDE5A, KCNMA1, ATP2B4, PTPN13, DTNA, ITGA6, TRAF3, ARID2, ADD3, POU2F1, PLXNA2, RERE, ST6GAL1, MECOM, CCNG2, PKN1,
ANKRD44, DOCK10, RABGAP1L, RBPJ, GNG2, LMO7, ASAP1, GNAQ, BCL2, MED13L, SLC38A2, ARHGAP26, VPS13A, FOXO1, HNRNPU, ITGA4, MRTFA, TNS3, BTG2, NCAM1, LYST, NRIP1, ATF3, PLCB4, CAMTA1,
IL6ST, PCDH9, RUNX1, RAPGEF2, PCLO, OSBPL8, BTG1, THRB, TSC22D1, SVIL, SEMA6A, ABLIM1, UBN2, NRP1, HIF1A, ETV5, CAMK1D, GABRB3, SIPA1L2, DNMT3A, DUSP12, SLC4A4, CNOT6L
